microRNA set: base-excision repair
Species: Homo sapiens
Database: miEAA, miRPathDB GO Biological process mature

microRNAs (6):
hsa-miR-125b-5p, hsa-miR-193b-3p, hsa-miR-202-3p, hsa-miR-24-3p, hsa-miR-27a-5p, hsa-miR-34a-5p
